Transcription factor: HELT (helt bHLH transcription factor)
Species: Homo sapiens
Database: ChEA3 tissue library, urinary
Content: genes co-expressed with the factor in samples of this tissue

Co-expressed genes (300):
RP11-1134I14.4, HIRIP3, ATPAF1, HAPLN2, EEF2, RP11-251G23.2, HAND1, DEAF1, MLST8, DIRAS1, CKB, SOWAHA, MAPK3, LTAP1, SLC25A11, ZNF768, NT5C3B, KLHDC3, ASPNAT, FUZ, HMX3, HDDC3, COQ8A, GATA4, ZNF503,
UBL7, DLX4, AKAP3, NEUROG2, ASB12, MRPL12, TIMM17B, CRYGD, AGBL5, NME4, MIF, ULK3, B4GAT1, RAC3, BARHL2, ERI3, URAD, B9D1, EEF1G, DNAJC11, TEX36, SPINK2, RNF187, ARHGDIG, NRGN,
ECI1, ARL2, UCK1, PDXP, SYT3, LBX1, FAM43B, NAXE, FBLL1, NDUFB11, C22orf46P, NDUFB10, AHRR, DMRTA2, NTMT2, FTLP12, APBB1, CFC1, ENO1, RPS2P55, MCAT, LHX2, RPL8, MPP2, CCDC106,
RNF40, RP11-848P1.7, SMOC1, NLRX1, SNAP47, RNASEH2C, ADRA2C, PITX3, GBX1, SDHA, REEP2, ENTREP3, CDX2, NPAS1, CIAO1, NKX2-5, INTS14, NKX2-8, DNPH1, DGCR6L, PTF1A, HPRT1, TUFM, PLEKHB1, RPS2P46,
RP11-566K19.5, ERAL1, PHGDH, GALK1, TAL2, TMEM143, MRPS34, SDR39U1, CCDC140, MRFAP1, BEX4, SYNGR4, RP11-452G18.2, SLC33A2, IGKV1OR1-1, NDUFA11, RPS2, NT5C1A, CALM3, TBXT, TACO1, MIF4GD, BRSK2, LDHB, BHLHE23,
DPYSL5, RPL36A, TMEM106C, XTBD1, RP11-927P21.9, SLC35A4, SEPHS2, UBE2M, TMEM177, AURKAIP1, ELP5, AAAS, BEX3, PHB1, NKX3-2, CLPP, HTRA2, INO80E, CTD-2012J19.2, MDH2, PRR14, ETFA, MRPL45, SLIT2, MRPL41,
SLC18B1, TMEM161A, BCRP7, ARRB2, ALKBH5, CPVL, CCDC28A, R3HCC1, SRP68, MRPL2, TUT1, RP11-494O16.3, PCMT1, RPS4X, HAX1, NFKBIL1, SLAIN1, TAB1, TAS1R1, NRTN, CNNM3, COX5A, ZNF689, PEF1, GIPC3,
RP11-345F18.1, MRPL38, POMGNT2, MKS1, AMZ2, POLR2E, CTD-2228K2.1, HDHD5, NDUFB8, TMEM38B, NDUFA8, TRBV20OR9-2, TRAP1, AC007325.4, IRF2BP1, JPH3, PRDX2, HTR6, FARSA, GPRASP2, SSMEM1, TOMM6, ZKSCAN8P2, GPS1, DIPK1B,
VGLL2, NME3, TMEM203, ATP6V0E2, CDK16, NAA10, THAP4, MTHFD1, RPL23AP42, TPI1, PPP5C, CDC25A, RDM1, MPI, RPL29, DASS-161H22.6, DHFR, RIMS4, TMUB1, LSM4, PLPP7, TSR2, C17orf100, MRPL37, ICMT,
EN2, AK8, RPS15, EDC3, SGTA, WLS, NDUFB7, RADX, SLFN11, MDC1, C19orf81, NABP2, VAX2, PRMT5, AAMP, DNAAF3, SLC25A23, HSD17B10, CDT1, MRPL10, RPL36AP26, PDHA1, SLC25A5, CERS1, TMEM198,
CCT7, ANKRD63, TUBGCP2, PRDX3, HOXD13, ESRRB, NDUFS6, ZNF775, UBB, USP11, POLD2, GPANK1, ISOC1, RPL7A, C16orf86, THAP7, CENPU, EPOP, SYNGR1, GLO1, RPL27, EIF3G, UMOD, ALDOA, COX6A1,
CILP2, AKAP1, GNG7, RPA2, POU4F1, CDPF1, TXN2, CDIPT, RAX, HIRA, COPS3, AKR7A2, PPP4C, RHOXF1P1, CYC1, GATB, NSMF, SNRPA1, SFXN4, BTBD6, CFAP141, MTFP1, SUPT4H1, UNG, BAG6
